DINACICLIB
Homo sapiens, Probes & Drugs

Targets (9):
- CLK4 (CDC like kinase 4): biochemical pActivity 6.3
- CDK5 (cyclin dependent kinase 5): biochemical pActivity 9.5
- GSK3A (glycogen synthase kinase 3 alpha): biochemical pActivity 5.8
- GSK3B (glycogen synthase kinase 3 beta): biochemical pActivity 5.9
- CDK7 (cyclin dependent kinase 7): biochemical pActivity 7.4
- DYRK1B (dual specificity tyrosine phosphorylation regulated kinase 1B): biochemical pActivity 6.5
- TAOK1 (TAO kinase 1): biochemical pActivity 5.6
- BRD4 (bromodomain containing 4): biochemical pActivity 4.76
- CDK9 (cyclin dependent kinase 9): biochemical pActivity 9.1
